Organism: Homo sapiens
Source: ChEA3 tissue library, retina
Content: genes co-expressed with the factor in samples of this tissue

Co-expressed genes (300):
N4BP2L2, ZNF292, ZNF660, KANSL1L, ATAD2B, CEP97, SCYL3, SHPRH, ANGEL2, FRYL, CNOT6L, TUT4, RFX3, CEP162, USP37, MTHFD2L, RP11-33B1.1, TRDMT1, N4BP2, RP11-1023L17.1, ATM, CSRNP3, ZNF678, CENPC, ANKRD36B,
PHIP, SSBP2, TTLL7, CHD7, PCM1, SLCO5A1, TET2, QTMAN, PAPOLG, ZNF713, CROCCP3, ZNF250, POU2F1, SUGT1, TMEM161B, LCORL, FOXP2, TTC21B, P2RY1, SECISBP2, THSD7A, CARF, BBIP1, UBN2, WDFY3,
SNX13, ZNF638, NBEA, ZNF141, RGS22, ATF7IP, RORB, ZNF704, KIF27, CLASP2, YAF2, TET1, GTF2IRD2B, BAZ2B, RASGEF1B, NRXN1, ZEB2, RBM12B, TRIM13, ANKRD20A2P, DST, GPALPP1, ZNF385D, NHLRC2, STXBP5L,
DDHD1, FNTA, ANKRD36, AMER2, CNTLN, PBX1, SPICE1, ZMYM2, ANKS1B, MED13L, TRMT10B, LRIG2, PCF11, ANKRD26, ACVR2A, ADGRB3, RIPOR2, ADGRL3, ZBTB10, MPPED2, PEX1, MAGI1, PTPRG, CREB1, ANKRD36C,
VPS54, ZDHHC21, MON2, TTC23L, MEIS1, KIAA1958, CCDC88A, ALG10B, SYT16, AKT3, RP11-213G2.3, KALRN, ANGPTL1, ILDR2, XRN1, PGAP1, ZNF454, UBR5, DCAF16, SENP7, CNOT2, ZNF789, LRCH3, CLHC1, ADGRV1,
PTPN4, SP4, CPSF6, ELF2, NAA16, PDS5B, CNTRL, GRIK2, RSF1, HMBOX1, TDRD6, SEC22A, MPHOSPH9, FUT9, ZSCAN23, AGO4, ZBTB11, ZNF518A, FAM184B, SRGAP3, MAP3K4, ZNF644, CCDC66, BDP1, INO80D,
ZNF197, MATR3, TBCK, PLEKHA1, TRIM33, PRDM13, NIPBL, KDM5A, LFNG, LGR4, NKTR, NAT8, NR2C2, ZEB1, DPY19L2, USP6NL, MRPS31P5, LHX9, ST18, ARMC8, STAG1, AGO3, ERCC6L2, BIRC6, FZD3,
GRIA4, DENND4C, ZNF484, HAUS3, CRYBG3, TBL1XR1, KLHL32, ZNF736, HECW2, CADPS, PTPRZ1, ART3, PHF20L1, TOP2B, VPS50, REV3L, RBM48, CBR4, GRID2, FBXW7, ZBTB44, ZNF354C, RSBN1, YIPF4, ADGRL2,
USP47, ZNF608, ZNF891, FAM184A, CCDC180, MDM4, ZNF654, HDAC9, AK9, AKAP19, BACH2, CRB1, FAT3, PPIP5K2, ICA1L, SCAF11, RIF1, AFG2A, CLVS1, KMT2A, CXXC4, FBXO38, GRM8, ZGRF1, ASH1L,
PTAR1, NSUN6, KAT6B, USP15, LRP6, ZNF268, PLGLB1, FAM117B, STON2, FER, IGSF9B, GMEB1, KIF1B, GPM6A, LCOR, KIN, SRSF12, ACVR2B, ZBTB43, EMSY, TRAPPC11, HFM1, PCDH9, MBD5, ZFP37,
CEP295, DENND11, ZKSCAN7, STAG3, EPC2, EPC1, PURG, PAN3, BHLHE22, MAGI2, SKIDA1, TAFA2, PTBP2, GLCCI1, CAND1, SEPSECS, ZNF37BP, TRMT44, CTNNA3, ZNF280D, HECTD2, DENND1B, ZFP2, HACE1, ZMYM6,
USP34, GPR137C, RP11-295P9.13, POLR1HASP, KDM7A, SLC4A8, ZNF717, GPR85, ARHGEF26, ZNF620, ZNF596, LRRTM3, NSD3, CDH12P2, CEP135, CREBZF, ST8SIA4, PAG1, ZC3H12C, COL6A6, HES5, DPY19L2P1, FLVCR1, MED28, SNTG1

Transcription factor: ZBTB37 (zinc finger and BTB domain containing 37)
